Organism: Mus musculus
Source: Enrichr library MGI Mammalian Phenotype Level 4 2024
Set type: genes associated with a phenotype
Resource: http://www.informatics.jax.org/

Genes (41):
Thra, Gck, Alx3, Prlr, INS, E2f1, Aqp7, Irs2, Cdk4, Nkx6-1, Clock, Gdf11, Eif2ak3, Rasgrf1, Col1a1, Rbm4, Sgpp2, Hmga1, Hhip, Mgmt, Ces1g, Bad, Lep, Ncoa5, Bglap,
Insl5, Rbm4b, Hnf1a, Ghr, Mpg, Nkx2-2, Hnf1b, Kl, Mnx1, Myd88, Glis3, Dach1, Hipk3, Rps6kb1, Pdx1, Tlr2

Set: Small Pancreatic Islets MP:0009172
